Disease: Dyskeratosis Congenita
Species: Homo sapiens
Database: DisGeNET, curated associations
UMLS: C0265965
Class: Disease or Syndrome

Associated genes (16):
- DKC1 (dyskerin pseudouridine synthase 1): score 0.90; CTD, GENOMICS_ENGLAND; 6 papers
- TINF2 (TERF1 interacting nuclear factor 2): score 0.90; CTD, GENOMICS_ENGLAND; 4 papers
- TERC (telomerase RNA component): score 0.70; CTD, GENOMICS_ENGLAND; 5 papers
- RTEL1 (regulator of telomere elongation helicase 1): score 0.69; GENOMICS_ENGLAND, ORPHANET; 2 papers
- PARN (poly(A)-specific ribonuclease): score 0.67; GENOMICS_ENGLAND, ORPHANET; 2 papers
- WRAP53 (WD repeat containing antisense to TP53): score 0.65; CLINGEN, GENOMICS_ENGLAND; 5 papers
- CTC1 (CST telomere replication complex component 1): score 0.64; GENOMICS_ENGLAND, ORPHANET; 5 papers
- TERT (telomerase reverse transcriptase): score 0.60; CTD, GENOMICS_ENGLAND; 5 papers
- USB1 (U6 snRNA biogenesis phosphodiesterase 1): score 0.55; GENOMICS_ENGLAND, ORPHANET; 3 papers
- NPM1 (nucleophosmin 1): score 0.51; CTD, GENOMICS_ENGLAND; 1 papers
- NOP10 (NOP10 ribonucleoprotein): score 0.47; GENOMICS_ENGLAND; 3 papers
- NHP2 (NHP2 ribonucleoprotein): score 0.43; GENOMICS_ENGLAND; 4 papers
- GAR1 (GAR1 ribonucleoprotein): score 0.32; CTD; 1 papers
- NAF1 (nuclear assembly factor 1 ribonucleoprotein): score 0.32; GENOMICS_ENGLAND; 1 papers
- ACD (ACD shelterin complex subunit and telomerase recruitment factor): score 0.31; GENOMICS_ENGLAND; 1 papers
- STN1 (STN1 subunit of CST complex): score 0.30; GENOMICS_ENGLAND; 1 papers
